Organism: Homo sapiens
Source: Enrichr library Jensen COMPARTMENTS
Set type: proteins located in a subcellular compartment
Resource: http://compartments.jensenlab.org/

Genes (65):
AP1S2, FCHO1, CLTB, EPS15, AAK1, REPS1, SORT1, DNM1L, SYNJ1, CLTA, AP2A1, FNBP1, DNM2, EPN3, LRP2, SLC2A4, AP4E1, HIP1R, AP2M1, NECAP1, AMN, ARRB2, AP2B1, EPN1, TF,
SH3BP4, APP, TNK2, RAMP2, NECAP2, AP2A2, ACKR3, AP1S3, HSPD1, CLTCL1, AP1S1, MYO6, VLDLR, RAB35, SNAP91, LRP12, AP2S1, LDLR, EPS15L1, INPP5F, PICALM, CDHR5, DAB2, ATAT1, CEMIP,
CUBN, CLTC, SGIP1, FCHO2, SLC18A3, ITSN1, LRP10, CTTN, SELE, OCRL, TFRC, AP4B1, LRP3, LRP1, AP4S1

Gene list: clathrin-coated pit
